MOLP8 HAEMATOPOIETIC AND LYMPHOID TISSUE
Homo sapiens, Enrichr library Cancer Cell Line Encyclopedia

Set type: genes highly expressed in a cancer cell line relative to other lines
Resource: https://portals.broadinstitute.org/ccle/home

Genes (274):
MTUS2, SPTY2D1, SLC10A7, TMED5, SPCS3, CNTNAP4, IFNAR2, CCSAP, CCR2, ERAP1, PHKA1-AS1, MIR503HG, CLINT1, ASB14, AMER2, GAS2, ZBTB40, BTN2A2, GUSBP11, NLK, IGF1, TNFRSF17, CEP128, LOC100506776, OOEP,
EDNRB, LOC100505686, LNPEP, MAGEC2, EPB41L4A, MEI1, DOCK8-AS1, LOC723809, AJAP1, DCAF6, RAB36, FSIP2, FBXO16, ANKRD30A, SSR3, ESR1, ATP8B2, STK4, DCAF8, MYCBPAP, TMEM120B, XCL1, PIK3CG, RORA, RBM33,
MGAT2, TRAF3IP3, PRDM1, PAGE1, CCDC117, S1PR1, CSMD1, FGR, FMR1NB, TTLL13, UBALD2, LOC441601, IGHD, DENND1B, TNN, GNG7, COMMD3, PLAAT2, ITM2C, STAT2, DENND2C, SVOP, HRC, CECR3, SDE2,
SLA, PIGM, LMAN1, CCDC32, GAL3ST3, IGLL3P, NAP1L2, TMEM108, LOC100507190, KCNJ14, STS, FNDC3A, CAPN14, OR8D1, DUSP22, ZNF80, BFSP2, ANKDD1A, SLAMF7, PHF2P1, FBP1, UBE2J1, LAX1, PTCH1, LOC158696,
SLC25A21, KCNN3, GABRR2, CD247, RBM46, CACNB4, AMPD1, DAPK2, TSHR, ERN1, CCR10, PDIA2, CYS1, SPCS2, ARHGEF2, SPOCK3, LIMD1, BACH2, PLXNC1, GABRR1, PPP1R2, CANX, SWT1, JSRP1, ZC2HC1B,
ADAM10, DNAJB9, MTRR, GLCCI1, LOC100505904, CD4, GLS, GPRC5D, ENTPD1, MAML3, MR1, LOC255025, LY9, PTP4A3, CUX2, ALG2, KCTD16, LRRN1, SELENOK, LOC284749, IL6R, OR2L1P, MFSD8, ITGAL, FBH1,
FCRL2, KCNA3, RALGPS2, GPRIN3, POGZ, C16orf54, CASP3, KLHL3, CDH18, KCNJ10, FAM86C1P, LOC100506791, RUBCN, CDON, ZNRF2, UTP3, STARD5, PSMA8, EDEM3, CFAP54, DCC, FAM90A1, RTP3, HCG11, MRPS14,
CRACR2A, TOR1AIP2, LOC339975, ST6GAL1, EPPIN, MYBPC2, NAA11, TBCEL, EYA1, DNAJC3, AGK, LOC340017, FBXW7, LILRB1, GAB1, TADA2B, P2RX1, PASD1, PWAR5, NCAM1, ZNF365, MYO18B, SLC33A1, LOC646762, PBXIP1,
RHBDD1, TRIB1, SEC63, SEMA3G, TENM1, SIRPG, CTLA4, NXPH2, CCDC163, KCNJ9, IRF4, TOR1AIP1, RP1-177G6.2, LOC401321, SAGE1, DSCR4, SLCO6A1, POU2AF1, INPP4A, CFAP74, ZMYM5, NIPSNAP3B, SSX1, RGS16, RNF157,
MTDH, SSR1, MINDY1, MBTPS1, SSR2, TAGAP, FICD, LINC01148, CDV3, BATF2, DPY19L1P1, JAKMIP3, TSHZ2, POU2F3, MANEA, KCNA2, TMEM242, UBXN4, CASP10, APBA2, JCHAIN, CARNMT1, TRIM55, CD38, PIEZO2,
LOC339894, MAN1A1, ABCB9, CIROZ, LOC219731, LIX1, MAN1A2, LOC100506082, ANKRD26P3, TMEM39A, ZBP1, ZBTB3, KIAA0513, HMCES, COL13A1, BCL2L11, TXNDC11, CHST2, ARMC2, RBFOX1, MEF2D, TNFRSF11A, GALK2, TENT5C
